anemia
Mus musculus, Rat Genome Database disease ontology annotations

A hematopoietic system disease that is characterized by a decrease in the normal number of red blood cells.

Identifier: DOID:2355
Synonyms: anaemia; anemias
Parent terms: is a hematopoietic system disease
Child terms with annotated genes: autosomal dominant tubulointerstitial kidney disease 4 (1); congenital myelofibrosis with anemia, neutropenia, developmental delay, and ocular abnormalities (1); X-linked dyserythropoietic anemia (1); neonatal anemia (3); microcytic anemia (183); hypochromic anemia (48); pancytopenia (42); folic acid deficiency anemia (3); macrocytic anemia (26); normocytic anemia (387); pyridoxine deficiency anemia (1); Refractory Anemia (32); Drug-induced Anemia (4); Thrombocytopenia, Anemia, and Myelofibrosis (1); Atelis syndrome 1 (1); Malarial Anemia (3)
Further genes annotated only to more specific terms: 405
Evidence codes: IDA direct assay; IEP expression pattern; IMP mutant phenotype; ISO sequence orthology

Genes annotated directly (158):
- Ikbkg: ISO from ClinVar PMID:25741868
- Abcd4: ISO from ClinVar PMID:25741868
- Il10 (interleukin 10): severity, ISO PMID:9635949
- Gata2: IMP PMID:22996665
- Col5a1: ISO from ClinVar PMID:25741868
- Alad: ISO PMID:21854703
- Sod2: IDA PMID:8790408; ISO from CTD PMID:20800516
- Slc11a2: ISO PMID:17510944
- Hoxd13: ISO from CTD PMID:27725143
- Umod: ISO from ClinVar PMID:25741868
- Rps26: ISO from ClinVar PMID:32581362
- Slc12a2: ISO from ClinVar PMID:25741868
- Stat3: ISO from ClinVar PMID:24797340
- Snw1: ISO from ClinVar PMID:25741868
- Zcchc8: ISO from ClinVar PMID:25741868
- Nf1: ISO from ClinVar PMID:11292340
- Klhl40: ISO from ClinVar PMID:23746549
- Tpm1: ISO from ClinVar PMID:24503780
- Sptb: ISO from ClinVar PMID:25741868
- Tgfb1: ISO from ClinVar PMID:10973241
- Itpa: ISO PMID:22571903 | treatment, ISO PMID:26154744
- Pole: ISO from ClinVar PMID:26467025
- Mmadhc: ISO from ClinVar PMID:25741868
- Atg5: ISO from CTD PMID:26568842
- Gpx1: ISO PMID:8939405 | treatment, ISO PMID:21422078
- Ifna2: ISO from CTD PMID:11981781
- Pon1: severity, ISO PMID:18423402 | treatment, ISO PMID:17324148
- Nup98: ISO from CTD PMID:27725143
- Ank1: ISO from ClinVar PMID:25741868 | severity, ISO PMID:11372755
- Itga3: ISO from ClinVar PMID:25741868
- Spta1: ISO from ClinVar PMID:25741868
- Igf2: ISO from CTD PMID:12090760
- Sbds: ISO from ClinVar PMID:12496757
- Aspg: ISO from CTD PMID:2187653
- Smpd1: ISO from ClinVar PMID:12369017
- Gpi1: ISO from ClinVar PMID:25741868
- Ptch1: ISO from ClinVar PMID:16301862
- Mthfr: ISO from CTD PMID:19391036 | susceptibility, ISO PMID:25007187
- Tyms: ISO from CTD PMID:19648163
- Spop: ISO from ClinVar PMID:25741868
- Setd5 (SET domain containing 5): ISO from ClinVar PMID:25741868
- Npc1: ISO from ClinVar PMID:11754101
- Prl: ISO from CTD PMID:10340396
- Fbn1: ISO from ClinVar PMID:21594993
- Hbb-b1: ISO from ClinVar PMID:11830454
- Il2: ISO from CTD PMID:7678812
- Ercc1 (excision repair cross-complementing rodent repair deficiency, complementation group 1): treatment, ISO PMID:25881102
- Cdk6: ISO from CTD PMID:28255017
- Tnfrsf10b: ISO from CTD PMID:19652058
- Cdk13: ISO from ClinVar PMID:25741868
- Ugp2: ISO from ClinVar PMID:25741868
- Tbc1d24: ISO from ClinVar PMID:24033266
- Galt (galactose-1-phosphate uridyl transferase): ISO from ClinVar PMID:10070616
- Nipbl: ISO from ClinVar PMID:25125236
- G6pc1: ISO from ClinVar PMID:11596659
- Cltc: ISO from ClinVar PMID:25741868
- Wfs1: ISO from ClinVar PMID:25741868
- Tcirg1: ISO from ClinVar PMID:10888887
- G6pdx: ISO PMID:24934404; ISO PMID:25940869 | treatment, ISO PMID:25261071
- Nras: ISO from ClinVar PMID:32581362
- Myd88: ameliorates, IMP PMID:17615359
- Gata1: ISO from ClinVar PMID:32581362
- Apc: ISO PMID:17360473
- Gsr (glutathione reductase): ISO from ClinVar PMID:17185460; ISO from CTD PMID:5984971
- Ikbkb: ISO from ClinVar PMID:25741868
- Epor: IMP PMID:9808048 | susceptibility, ISO PMID:23080113
- Tnfrsf1a: ISO PMID:14613268
- Hk1: ISO PMID:19651813; ISO from ClinVar PMID:25741868
- Pth: ISO from CTD PMID:15354979
- Ephx1: treatment, ISO PMID:24533712
- Ldlr (low density lipoprotein receptor): ISO from ClinVar PMID:10668928
- Apoa4 (apolipoprotein A-IV): IEP PMID:22146476
- Ptpn11: ISO from ClinVar PMID:25741868
- Wdr19: ISO from ClinVar PMID:23683095
- Ace: ISO PMID:18156303; ISO PMID:23141116
- Ccl2: treatment, IDA PMID:24963216
- Csf3: ISO from CTD PMID:12085204
- Slc25a37: ISO from CTD PMID:22253756
- Hamp: IMP PMID:24357729; ISO from CTD PMID:16434484; ISO PMID:21411831; 1 more | treatment, ISO PMID:21730356; ISO PMID:24895335; ISO PMID:25052873
- Ttr: ISO from ClinVar PMID:10211412
- Notch2: ISO from ClinVar PMID:25741868
- Il3: ISO from CTD PMID:12090760
- Gys2 (glycogen synthase 2): ISO from ClinVar PMID:16199547
- Gtpbp3: ISO from ClinVar PMID:25741868
- Pias3: ISO from ClinVar PMID:25741868
- Slc5a6: ISO from ClinVar PMID:25741868
- Hmgcl: ISO from ClinVar PMID:12746442
- Gstt1: ISO PMID:19096080
- Aire: ISO from ClinVar PMID:25741868
- Tnf: ISO PMID:14613268; ISO from CTD PMID:16566752; ISO PMID:2324681
- Fos (Fos proto-oncogene, AP-1 transcription factor subunit): ISO from ClinVar PMID:25741868
- Rpl11: ISO from ClinVar PMID:32581362
- Parp1: ISO from CTD PMID:20561897
- Mid1: ISO from ClinVar PMID:25741868
- Pkd1: ISO from ClinVar PMID:17582161
- Slc46a1: ISO from CTD PMID:21346251
- Ache: ISO from CTD PMID:31170385
- Clec11a: ISO from CTD PMID:19884328
- Lrba: ISO from ClinVar PMID:25741868
- Gh: treatment, ISO PMID:11895216
- Shh: ISO from ClinVar PMID:25741868
- Rhox10 (reproductive homeobox 10): ISO from ClinVar PMID:21681106
- Bmp6: ISO PMID:21859731
- Gdf15: treatment, ISO PMID:25052873
- Bltp1: ISO from ClinVar PMID:25741868
- Dmd: ISO from ClinVar PMID:28492532
- Nod2: ISO from ClinVar PMID:11385576
- Ren1: ISO from CTD PMID:3524928
- Epo: ISO from CTD PMID:10506726; ISO PMID:15855576; ISO PMID:16681558
- Trf: ISO PMID:23270806 | treatment, ISO PMID:23680589
- Thoc5: IMP PMID:20051105
- Atg7: ISO from CTD PMID:26568842
- Gnptab (N-acetylglucosamine-1-phosphate transferase, alpha and beta subunits): ISO from ClinVar PMID:25741868
- Slc40a1: ISO from CTD PMID:16434484
- Tnfrsf13b: ISO from ClinVar PMID:16007086
- Alas2: ISO from ClinVar; ISO PMID:21296123
- Ndufaf5: ISO from ClinVar PMID:25741868
- Fas (Fas cell surface death receptor): ISO from ClinVar PMID:25741868
- Jak2: IMP PMID:9590174
- Slc4a1: ISO from ClinVar PMID:25741868
- Kras: ISO from CTD PMID:27725143
- Slc37a4: ISO from ClinVar PMID:25741868
- Col11a1: ISO from ClinVar PMID:25741868
- Pus7: ISO from ClinVar PMID:25741868
- Cdc42: ISO from ClinVar PMID:25741868
- Agt (angiotensinogen): ISO from CTD PMID:3524928
- Col5a2 (collagen, type V, alpha 2): ISO from ClinVar PMID:25741868
- Pik3ca (phosphatidylinositol-4,5-bisphosphate 3-kinase catalytic subunit alpha): ISO from ClinVar PMID:22209294
- Nhej1: ISO from ClinVar PMID:25741868
- Pmm2: ISO from ClinVar PMID:10386614
- Hadhb: ISO from ClinVar PMID:25741868
- Col7a1: ISO from ClinVar PMID:16971478
- Ankrd11: ISO from ClinVar PMID:25741868
- Pla2g6: ISO from ClinVar PMID:18799783
- Dnase1l3: ISO from ClinVar PMID:25741868
- Tsc2: ISO from ClinVar PMID:25741868
- Il6: IEP PMID:19265263; IMP PMID:24357729
- Il1b: ISO PMID:3264697
- Hp: ISO from CTD PMID:16637741
- Pogz: ISO from ClinVar PMID:25741868
- Vcam1: ISO PMID:18974656
- Dkc1: IMP PMID:12522253; ISO from ClinVar
- Fra10ac1: ISO from ClinVar PMID:25741868
- Csf2 (colony stimulating factor 2 (granulocyte-macrophage)): ISO from CTD PMID:11732872
- Neurog3: ISO from ClinVar PMID:25741868
- Ca5a: ISO from ClinVar PMID:25741868
- Polg: ISO from ClinVar PMID:12210792
- Atp7a: ISO from CTD PMID:23776592
- Yars1: ISO from ClinVar PMID:25741868
- Ercc4: ISO from ClinVar PMID:20221251
- Coq2: ISO from ClinVar PMID:25741868
- Slc17a5: ISO from ClinVar PMID:24767253
- Lrp2: ISO from ClinVar PMID:24406863
- Dock8: ISO from ClinVar PMID:25741868
- Ireb2: ISO PMID:27602087 | treatment, ISO PMID:26584806
- Pklr: ISO from ClinVar PMID:11960989
- Nsd2: ISO from ClinVar PMID:23823660
- Smarcal1: ISO from ClinVar PMID:25741868

Genes annotated directly: ISO from ClinVar (10):
Amn, Arid1b, Camk2b, Clpb, Gch1, Gdi1, Ints1, Las1l, Magel2, Pcnt
